# sensory perception of taste

Organism: Danio rerio
Source: Gene Ontology annotations
Aspect: biological process
Evidence codes: IEA electronic annotation

The series of events required for an organism to receive a gustatory stimulus, convert it to a molecular signal, and recognize and characterize the signal. Gustation involves the direct detection of chemical composition, usually through contact with chemoreceptor cells. This is a neurological process.

Genes annotated directly: involved in, IEA (6):
- olfcb1 (olfactory receptor C family, b1)
- tas2r203 (taste receptor, type 2, member 203)
- ora3.1 (olfactory receptor class A related 3, tandem duplicate 1)
- tas2r201.1 (taste receptor, type 2, member 201, tandem duplicate 1)
- tas2r202 (taste receptor, type 2, member 202)
- tas2r3 (taste receptor, type 2, member 3)

Identifier: GO:0050909
Synonyms: gustation; sense of taste; taste; taste perception
Parent terms: is a sensory perception of chemical stimulus
Child terms with annotated genes: detection of chemical stimulus involved in sensory perception of taste (5); sensory perception of bitter taste (5)
